radiosensitive
Homo sapiens, Enrichr library Enrichr Users Contributed Lists 2020

Set type: gene lists contributed by users
Resource: https://maayanlab.cloud/Enrichr

Genes (370):
SLA, AKAP11, EXOC3, RPS6KB1, BMP1, LILRB1, CLOCK, TYMS, KCTD20, CEP170B, EN2, KRT20, SSX1, ALOX5, OCRL, EIF5B, FOXN3, CDKN2B, HOXC6, SNTA1, PRR3, ABCE1, ZFYVE9, ATP9A, PLA2G4A,
DOHH, OPRM1, UGCG, SDC2, BOLA2B, HNF4A, FOXA1, SNUPN, L1CAM, FPR1, SNCG, IFI44L, PLXDC2, GEMIN2, KDM6B, COG4, PSEN1, PHF14, SSX8P, PDE6A, ABCA1, KRT16, LYRM1, IZUMO4, PNOC,
DSTN, GBP2, SPC25, DHX15, ATPAF2, AHDC1, MR1, MYD88, ZFX, NOL3, PCDHGA8, S100A7, SSX7, ERCC3, HAVCR1, CUL4B, CDC6, RTN2, DOT1L, TAF1B, SLC12A4, NOL4, TRAM1, DLGAP1, TAP2,
LFNG, SSX2B, CRIPTO, GSTT1, MYBPC1, PAX3, HCCS, SDC4, TAGLN3, RUNX2, COL3A1, TBX10, LYN, SSX4B, PIK3R3, TBL1Y, PIP4K2A, IFNGR2, UTP20, CLDN10, CDKN2A, UBXN7, ZNF148, AHSG, ARF6,
PROM1, NTRK2, COG2, DPYSL4, MYL1, PREPL, SREBF2, PAWR, ADCY8, TUBB2A, SEL1L, GRB2, SEZ6L, WASL, TOP3B, IL33, GNA15, LILRA4, PSMB5, PA2G4, COL13A1, CFAP20, SMCHD1, WT1-AS, ELF1,
PRDM2, COX7A2, RPS27, KCND1, STRN, TM9SF4, ACTN1, MEOX2, AMT, TNK1, POP7, F8, RXRA, RBL2, MBOAT7, CDKN1B, SCGN, PPP5C, CREM, GABRA6, QRICH1, PTPRD, PAPSS2, BCR, RBP1,
PVALB, SSX9P, OVOL1, WDR77, MTM1, ACOX1, DNA2, NPHP1, UGT8, CRYBB1, SSX3, LILRA3, ARMC6, LILRA6, PRODH2, CACNA1C, MAP3K13, TXK, SSX4, SSX2, MCF2, ITGA1, NFKB2, ZMYND11, COL6A2,
CNTN6, ATP2B4, LILRB2, SOX10, PAFAH2, LAMTOR5, AGRN, NFASC, BPTF, CAMLG, HTR2C, PWP1, KLF1, RENBP, GUCY1A2, PRCC, SARM1, ESD, RER1, FIBP, SEC62, COX7A2P2, GAS7, HARS2, CDK5R1,
AIM2, NDUFS6, RPP38, DNAJB9, TSPYL5, RPL11, EFNA5, DDX27, LOXL1, KRT9, PTPN2, UGP2, RPL13, LARP7, CUL1, POMC, PRKY, ICAM2, TPST1, ATP1A1, NEBL, GBP1, PDIA2, ATG12, RAB22A,
RLN2, RAP1A, PPM1A, MYO5A, NFATC3, DDR2, PSMD9, EP300, ARMCX2, SSR4, IREB2, DRAP1, TRIM44, BBS4, CRIPTO3, NOTCH3, SERPINA5, ITSN2, PNLIPRP1, RET, TMEM115, WNT4, IMPG1, NDUFA1, CYB5B,
RALYL, LILRB5, ARMC8, BICDL1, ENPEP, ARID5B, ST3GAL6, ANPEP, TFF2, SV2C, SLC6A1, EXT2, PNP, ITGAV, TDO2, SULT4A1, PLD3, SLC39A6, CYP2J2, SKP2, GAL, SSX5, THBS2, ARID4A, GSTM3,
E2F5, FAS, ADD2, TAB1, BCL2L11, ADAM3A, ATP8B3, HDAC9, SSX6P, PLPPR4, PDHB, OR1E3, TBL1X, LMAN1, COL5A2, TRIM33, CCDC93, MMACHC, LGALS9, SMARCD3, ARHGEF5, DDAH1, PRKX, EPHB2, MTCL2,
TIA1, CACNA1F, SPP2, PFN2, APC, OLFML1, LAGE3, COL1A2, GBP3, JAK3, PCOLCE, LILRA2, KLHL20, CCR6, UPF2, ANKRD12, SOX30, LGALS9C, MARK2, S100A7A, TNNT1, NMB, NKX2-2, RBFOX2, XRCC5,
WDR82, MAP3K8, TWF2, KIAA0232, ZNF516, FOSL2, LGALS9B, ASB4, METTL13, SHOX2, CD44, WEE1, IRF2BP1, DCAF1, TMEM147, OR1E1, KDM7A, CFLAR, GPD2, LILRA1, NRCAM, DPAGT1, KLK13, MAX, SMARCB1,
CEP152, EPHA1, ZBTB43, RLN1, SF1, MED12, PLA2G7, PITX1, MGAT4C, TPGS2, HESX1, ANK2, BOLA2, ATRN, MGAM, LSM4, FCHSD2, S100A7P3, RAB3GAP1, PON3
